Set: PMC4778623-main.nxml--Up-regulated In Japanese Black
Species: Homo sapiens
Database: Enrichr library Rummagene signatures
Study: PMC4778623
Set type: gene sets mined from supplementary tables of open-access papers
Resource: https://rummagene.com/

Labelled up (17):
ART3 CIB2 CRLF3 DDI2 EIF4A2 GHR LRRN1 MBNL2 MTUS1 NHSL3 NKIRAS1 PYGO1 RAB26 RHOBTB3 RPP14 SMOC2 WFDC3
